Organism: Homo sapiens
Source: ChEA3 tissue library, adipose
Content: genes co-expressed with the factor in samples of this tissue

Co-expressed genes (300):
RP3-407E4.3 GOLGA6L2 KLK15 SLC22A8 CHRNA4 KNCN GPR179 SCRT2 GNG13 SPATA31A1 ZAN PRR36 PAX2 PNMA5 APOC2 CPNE6 KLK4 RP11-989E6.11 DDX11L16 POM121L6P EPHA8 RP11-794P6.2 KRTAP10-10 MUC2 REXO1L6P
LLNLR-304A6.2 FOXP3 MUC6 RP11-98J23.1 CT476828.21 CT476828.5 GRM4 GOLGA8G HTR3C OPN1MW SPATA31B1P PLA2G2F DNM1P31 GFY ACTL9 AC069513.1 SPMAP2 KCNC1 CGB7 KCNH4 AC079355.1 U82671.8 FOXN1 RP11-1023L17.2 U82695.5
ZDHHC22 FOXI2 MFRP RP11-823P9.3 GGT3P PLK5 HTR6 IGFN1 DNM1P34 OTOG JPH4 RTP5 RP11-24M17.5 MUC4 ALG3P1 KRTAP10-11 KCNJ9 GSX1 PGLYRP2 SCRT1 CAPN13 TMEM179 USP17L11 GOLGA6D MUC12
LL0XNC01-16G2.1 EPS8L3 SPATA31E3P SLC23A1 LHFPL4 CYP2F1 EMX1 KCNT1 TULP1 SOHLH1 AC114783.1 CYP2A7P1 NCAN ACTL6B RP11-404K5.2 TMEM235 CARMIL3 ACTL11P POM121L3P SLC6A3 FOXB1 DNAJB8 CACNA1F GRM2 CFAP99
MUC3A COL2A1 FGD5P1 C19orf84 TMPRSS6 C3P1 OTX1 CYP2A13 PAX4 RP11-104H15.12 SLC34A1 FAM90A27P ASIC4 PSMB11 SPATA31A5 SLC6A11 MUC5B ATP6V0CP1 CACNA1B PALM3 USP17L24 USP17L25 USP17L26 AC026369.1 TEX13B
RP11-342M3.2 RP11-483E23.2 SLC6A7 AC009299.4 GPR148 ODF4 ABC13-47488600E17.1 GRID2IP INHBC HCN4 NPBWR2 PNCK C10orf71 AC105339.1 HTR1A ONECUT1 CARMIL2 ST8SIA2 FEV RSPO4 CBX1P5 KRTAP10-8 MTND5P31 PRR30 TMEM91
MUC17 SLC47A2 SYT3 RP1L1 ODAD1 AQP6 CCDC33 OR5BD1P CREB3L3 RP11-216N14.5 PROKR2 KIR2DL5A GOLGA6L17P KRT42P FBN3 PRSS27 KLK2 SLC12A3 TBX6 DAO NAT16 RP11-395L14.13 COX6B2 NXF5 KLK3
C16orf96 FKBP4P7 SLC29A4P2 HRH3 ASCL1 ZIC3 USP17L14P PRR21 MPIG6B TTLL8 CACNG8 ACTL7B MAGEA4 KLK14 NR5A1 GOLGA6L1 FAM131C DISP3 RP11-797H7.1 GPR55 SDR42E2 SACK1C SIAH3 MAPK4 COL11A2P1
IL13 KRT3 USP17L23 RASGEF1A TP53TG3E FAM221B CYP11B1 OR10P1 FAM169BP ODAD3 FGF22 CATSPERG KRT127P SSX2 OR10H5 RP11-432M8.5 AVPR1B REXO1L1P KLHL35 RP11-692E14.1 CTC-281F24.5 MSLNL SPACA6 RP11-147B8.4 KEL
HAP1 VRTN DPYSL5 PRSS45P GARIN5B CALB1 BSND MAGEC3 IGDCC3 AC008132.13 MUC5AC LRTM2 CIMIP5 RP11-1379J22.7 TNFRSF13B ERVW-2 CICP11 B3GALT5 CCDC27 SLC22A7 GAB4 SDK2 TUBB4A B3GNT6 FAM27D1
PRRT1 ONECUT3 AMHR2 PROM2 PRSS33 TTC9B KRTAP10-9 IFNL3 GJB4 RP11-240B13.2 CELF3 DKKL1 RTBDN RP11-798K23.3 IL9RP2 PRR20C SLC6A10P RP11-382D8.5 SAXO5 RP11-75A9.1 LMX1B STRC GOLGA6L22 OPTC CABP2
NXF2B C13orf42 MAGIX NUTM2HP IGLON5 ZFHX2 GABRP TBC1D27P PPP2R2C DBF4B KRT9 IGFL1 PAQR6 CROCC2 VAX1 CTC-459F4.7 GOLGA6L6 CICP20 MUCL3 KRTAP10-3 RP11-21G15.1 SULT2B1 ITIH6 CRX KIR2DP1

Transcription factor: HOXB1 (homeobox B1)
